Organism: Homo sapiens
Source: GeneSigDB
Tissue: Prostate
Study organism: Human
Platform: affy_HG-U95Av2
Source paper: PMID 15892885, tableS1b1

Genes (85):
AATF, ACKR1, AGT, AKR1C2, AKR1C3, ANXA2P1, AQP1, ATF3, ATF4, BTG2, CCL15, CCL4L2, CCN1, CCND1, CCT5, CD14, CD163, CD63, CDH19, CHUK, CLDN5, CSK, CYCS, DUSP1, DYNC2LI1,
EGR1, EGR2, EGR3, EIF2B2, EIF5, ENG, FOS, FOSB, GBE1, GPR107, GPX3, HAX1, HLCS, HLTF, HMGN2, HSD17B8, HSF1, HYAL1, IER2, IER3, IFITM2, IFITM3, IGFBP4, JUN, JUNB,
JUND, KDELR1, LDHA, MCL1, NISCH, NR4A1, NR4A2, P2RY2, PCBP1, PGAP2, PLIN2, PLP1, PLP2, PSMB6, PSMC4, PTP4A2, RAMP3, RNF44, RP11-317N8.2, SAT1, SHBG, SIK1, SLC35E2B, SLC35G6, SORL1,
ST20, TEAD4, TFAP2A, TLX1, TNFRSF1A, VWF, WEE1, YARS1, YBX1, ZFP36

Signature: Prostate_Chandran05_101genes_Donor_v_AdjNormal
Additional File 1b: The fifty most up regulated and down regulated genes from the tumor v donor  tumor v adjacent normal and adjacent normal v donor comparison. Donor v Adjacent Normal
